Organism: Homo sapiens
Source: ChEA3 tissue library, brain
Content: genes co-expressed with the factor in samples of this tissue

Co-expressed genes (300):
CTB-63M22.1, IGDCC3, RPS2, ZNF90, RPS13, AC016739.2, DTX4, TSPAN18, RPL10A, IGF2BP1, RPL7A, RPSA, RPS16, RP11-36C20.1, RP11-452G18.2, RP11-864N7.2, RPL12, ODC1, RPL11, RPS26, RPS25, AC090498.1, RPL13, RPL36, SOX3,
RPS21, RP11-621K7.1, RPL35, IRX3, RACK1, RPS6, RGMA, RPL14, AC006386.1, AC012005.1, RPL23, RPS29, ZFP36L1, AC018738.2, RPL32, LRRC75A, RANBP1, RPL18A, RP11-397K18.1, RPS8, LSM4, CENPV, RPS17, AC000089.3, TRBV23OR9-2,
LA16C-2F2.5, CSF2RBP1, CTD-2206N4.1, IGLC4, RP11-138A23.1, RP11-575M4.1, RP11-616M22.10, NUP210P2, RP11-160C18.4, RPL23AP54, RPL28, RP11-864G5.7, RP5-1014O16.9, LL22NC03-84E4.13, RP5-1014O16.1, ANP32B, MTND5P34, RP11-359P14.3, RP13-77O11.8, SSX15P, IGLVVI-25-1, RP11-196I18.2, NDUFB2P1, USP9YP15, RBMY2UP,
RP11-539E17.3, AC009237.6, RPS23, ZNF736P4Y, RP11-507A3.1, CHEK2P5, RP11-616M22.9, SSX14P, AP000350.8, RP11-31A23.1, TAAR7P, RP11-413N13.1, RP1-197O17.3, AC015818.6, RP11-373F14.1, RPL35AP12, CDY2B, PRR20FP, AC053503.2, CTD-3216D2.4, IGLJ4, RP11-1437A8.2, RP11-541G7.4, RPS28P8, AC005042.1,
AC006499.9, AC008622.1, AC010518.2, AC011380.1, AC012363.1, AC016734.1, AC022210.1, AC026449.1, AC055866.1, AC063956.1, AC063956.2, AC069499.1, AC073130.2, AC098784.1, AC104581.1, AC105009.1, AL135842.1, AL138751.1, AL158839.1, AL162426.1, AL356135.1, AP001888.1, CH17-184J24.5, CR759815.1, CR847794.1,
CT476828.15, CT476828.7, CT476828.8, GU182339.12, GU182339.6, GU182343.5, GU182347.12, GU182352.6, GU182354.3, GU182354.5, GU182358.3, IGHD1-1, IGHD1-14, IGHD1-20, IGHD1-26, IGHD1-7, IGHD1OR15-1A, IGHD1OR15-1B, IGHD2-15, IGHD2-2, IGHD2-21, IGHD2-8, IGHD3-16, IGHD3-22, IGHD3-3,
IGHD3-9, IGHD4-11, IGHD4-17, IGHD4-23, IGHD4-4, IGHD4OR15-4A, IGHD4OR15-4B, IGHD5-12, IGHD5-18, IGHD5-24, IGHD5-5, IGHD5OR15-5A, IGHD5OR15-5B, IGHD6-13, IGHD6-19, IGHD6-25, IGHD6-6, IGHD7-27, IGHVIII-22-2, MICG, NMTRS-TGA3-1, RP1-66C13.2, RP11-145M9.2, RP11-157B13.10, RP11-324E6.8,
RP11-467N20.8, RP4-655C5.7, RP6-166C19.18, RP6-166C19.23, TEX28P1, TEX28P2, TRBD1, TRDD1, TRDD2, TRDD3, USP9YP24, VN1R105P, WI2-1043J20.1, XXBAC-BCX105G6.11, ZNF736P12Y, GU182353.5, GU182355.5, RP11-395E19.5, IGHD2OR15-2A, IGHD2OR15-2B, IGHJ1P, IGLV3-30, RP11-324E6.4, ELOCP12, ELOCP6,
TSPY16P, GU182360.3, KRT18P53, CT47A10, CT47A2, CT47A3, CT47A4, CT47A5, CT47A8, CT47A9, RP11-163I18.2, TSPY21P, RP11-586K12.7, RP11-485B17.3, AL049872.1, IGKV2-36, RP11-147B8.3, AC018902.1, CH17-184J24.3, CH17-184J24.4, CH17-220P3.1, CH17-220P3.2, CH17-220P3.3, RP11-564H18.1, RP13-34L8.8,
AC007322.5, RP11-453N3.7, RP5-1021I20.7, REXO1L9P, RP11-552E4.4, AC114755.2, ELOCP15, ELOCP8, MTND1P1, RP4-630C24.1, TRBJ2-1, RP1-81D8.6, ELOCP35, RP11-651H2.1, MTND2P25, TSPY18P, TSPY19P, IGHVII-67-1, RP11-429G17.2, IGHV1-14, RP11-468N14.3, RP11-434J24.3, POLR2LP1, AC078974.2, RP11-467N20.11,
RP11-510N19.3, IGHV3-65, TRAJ59, LL22NC03-48A11.14, IGLV3-7, RP11-373F14.2, IGHVII-65-1, AC009121.1, IGHVIII-26-1, AC006445.1, ZYXP1, AC010518.3, LL22NC03-30E12.11, IGHV1-68, IGKV1OR2-11, IGKV1OR2-9, RP6-166C19.17, RP6-166C19.20, IGKV2-4, PTP4A1P5, RP11-443C10.3, RP11-790L1.3, RP5-1004I9.2, OR2A41P, RP11-366N18.5,
LCE3B, RPL37P21, IGKV2D-36, USP9YP17, RP11-56L13.6, CT47A6, PGBD4P6, RP11-417P24.1, IGHVIII-67-3, RP11-313I2.6, AC007967.4, RP1-300I2.3, RP1-43O17.2, RPL7AP13, RP11-726G23.6, DASS-397D15.5, IGHJ2P, RP11-677O4.5, RP1-249C1.1, IGLV3-17, LL22NC03-102D1.16, RP11-38O23.7, HSFY7P, HSFY8P, RP11-744J10.2

Transcription factor: GLI2 (GLI family zinc finger 2)
